Transcription factor: Nanog (Nanog homeobox) (part 5 of 5)
Species: Mus musculus
Database: TFLink, small- and large-scale evidence

Targets, continued:
Trgv7 Ccser1 Efs Ndrg2 Bmp10 Dmxl1 Kcnj4 Kcnma1 Slc71a2 Zpld2 Zscan22 Brinp3 Marchf10 Cyp2e1 Zfp760 Gm26897 Pirt Slc26a4 Pisd Cxcr5 Eif3m Kcnk10 Slc25a40 Abca13 Gm21738
Ska2 Fam50b BC025920 Map3k21 Mettl21a Lonp1 Vmn1r74 Ccdc150 Rorc Sptssb Lgals3 Tigit Tescl Zkscan6 Dock2 Zfp790 Adora1 Ap5m1 Gm17324 Fem1b Dus3l Alox12e Or8g21 Plbd2 Tsen54
Taz Pan2 Hps4 Optc Pde7b Atr Chad Plod1 Plau Eomes Krtap12-1 Slx4ip Nat8l Inpp5k Cldn34c1 Mctp1 Prcp Gnptab Large2 Dcaf1 Isg20 Fmn1 Hspb8 Cited1 Ccn2
Ctnnal1 Tfec Defb45 Prickle4 Fdx2 Cd6 Yy1 Lamc2 Larp1b Plbd1 Plppr1 Orc3 Hprt1 Dab2 Fkbp9 Crybg2 Cidec Sh3pxd2b Htr1b Fcgr1 Naa30 Grin3b Tmco4 Cpd Map4k5
Abcc5 Strn4 Vsig8 Cdkn1c Ly86 Gm10720 Pdrg1 Nde1 Esr1 Pdcd1 Tex24 Dxo Chn2 Akap17b Capn2 1700029H14Rik Sel1l3 Pfkl Cryzl1 Cyth1 Plekhh1 Or6k4 Slc4a5 Bcl10 Rnf4
Sox11 Clic3 Scn3a Cplane1 Snx1 C1qa Pip4p2 Naca Olfml1 Ttc9b Usp17la Gm2a Gm17428 Clca3b Klhl10 Zfp692 Trmt61a Gm11037 Tmem115 Tbx6 Hs2st1 Alppl2 Dmtf1 Dmwd Ccl5
Aldh3b1 Arhgap29 Adcy1 Usp14 Sall2 Ighv1-69 Slc30a3 Nod1 Clec4a3 Abhd13 Zeb1 Ush2a Capns1 Med29 Acsbg1 Sod2 Rrm1 Cpb1 Slc45a2 Nos1 Tpm3 Ap1g2 Zfp442 Rab3ip Art5
Ctps2 Ankrd13d Slco1a4 Mmd Dynlt1 Colgalt1 Ripk4 Mast1 Orm3 Hhat Mapre2 Opn1mw Gm28044 Gprasp2 Rubcn Inhba Slc15a5 Kcnab3 Cntrl Krt5 Ccrl2 Gcnt1 Tmem53 Rac2 Moap1
Mchr1 Sema4g Ndufaf5 Itpa Sptan1 Bbs2 Wdr17 Mapre3 Plekhm3 Gas7 Cdh5 Ociad2 Apol10b N4bp2l2 Plvap Bex3 Gm44503 Tab1 Tpsab1 Or55b4 Atp11a Esrp1 Sgcg Hs6st1 Cpxm1
Rpl9-ps6 Krabd3 Eps8l1 Brwd3 Tchp Capn10 Rpusd2 Lyg1 Rad52 Ppp2cb Lamp5 Cmtm7 Smad1 Eid2b Repin1 Or8b1 Il1rapl2 Adam23 Cr1l Zfp385c Tspan2 Med12 Dnttip2 Acaa1b Slc31a1
Itm2c Sptlc2 Ube2l3 Nell1 Ikzf3 Lrrc30 Dab1 Cyp2b19 Ism1 Kpnb1 Slc35b1 P2ry12 9130230L23Rik Utp11 Gpld1 Vmn1r45 C1rl Eif2a Impa2 Hydin Plpp5 Klk1b16 Nr2e3 Accsl Ctsz
Slc43a3 Spag5 Cyb561d1 Gm28053 Grin2d Gfm2 St6gal1 Kbtbd7 Smagp Or13c7 Myog Or11m3 Tbck Gal Ptpdc1 Pde6h Rpp38 Macroh2a1 Cpeb3 Hoxa5 Kif5a Myorg Cfap157 Vmn2r53 Plekha3
Dpysl3 Plekhb1 Zfp605 Bhlhe41 Trim3 Pla2g2a Pkdrej Arhgap12 Ighv8-5 Tmem178b Nckap5l Rnf144b Epb41 Fubp1 Alkbh5 Chchd2 Slc7a15 Eif4e Fgl1 Mtmr14 Nme2 Foxe1 Hgh1 Pus7l Fam120c
Traf2 Psg28 Cyp2a5 Acsbg3 Utp23 Gm28308 Kcnmb4 Igkv2-112 Chrng Fbll1 Arl8b Tnrc6b H3c1 Ing1 Desi2 Pramel12 Phrf1 Fgfr2 Csnk1d Hspd1 Pced1a Plppr2 Zbed4 Glo1 Cps1
Ednrb Pogz Lsm7 Vwa3b Fam50a Gm9 Naf1 Man2c1 Tbx19 Wnt9b Sap30l Sdsl Rars1 Ptk2b Fsip2 Npffr1 Ankmy1 Polr3c Tmem106a Gm10277 Clnk Dbn1 Akap7 Armcx4 Lrp3
Foxs1 Rnf13 Mab21l1 Slc2a9 Osmr Iqsec3 Mgat4b Rnf123 Maf Nek7 Ryr3 Fbxo8 Tnik Rpl32 Kcnrg Wipi2 Amer3 Parp8 Neu3 Unk Pigw Ankrd12 Tdrd7 Map4k2 Irak4
Syt7 Ppfia4 Phf7 Prdm1 Selenot Fbxo46 Kif16b Ahcyl2 Abhd14a Kat2a Bnc1 Ezh2 Rtca Tiam1 Tesc Krt86 Cd93 Mindy1 Ndufb6 Xkr6 Hypk Zfp35 Bid Cyp4f13 Smc6
Cul3 Atp6v0b Mrpl47 Clec3b Ogfr Tmem50b Dock7 Chek1 Zfp518a Gm21983 Tyk2 Armc3 Slc37a4 Scgb2b26 Trav5-1 Mro Eif5a Armc8 Or10ag58 Ercc3 Noc3l Dlk2 Cyb561 Acaca Ccdc88a
Fgd6 Fhod3 Akr7a5 Zfp334 Fut9 Fads1 Lmbr1l Tbkbp1 Stpg4 Zbtb22 Cxxc1 Hspb6 Rfxank Slc39a8 Fkbp8 Zdhhc25 Cntln Arid3b Nrk Ms4a20 Hmgn1 Edc4 Senp6 Hspb9 Dhx9
Fam217b Tmem120b Tmem67 Grm1 Spmip6 Golgb1 Schip1 Chdh Ctps1 Npsr1 Zbtb25 Col6a3 Crybb3 Dpys Zfp644 Pdss1 Slc6a18 Rps18-ps6 Cyb561a3 Tor3a Dcun1d5 Rexo4 Erich2 Tomm20 Rras2
Kdg4 Dner Fam217a Polr3b Syt17 Or5p54 Xrcc1 Ifi35 Zc3h12d Lhfpl6 Gsn Sult2a8 Wdr89 Atp6v0c Xrn2 Gon4l Dpy19l1 Spata17 Adrb2 Srrt Smg7 Tmed10 1700067P10Rik Hnrnph1 Camk2n2
Rps6ka4 Vmo1 Lrrc27 Myo1h Mccc2 Ctbp2 Brsk1 Ecrg4 Pcdhb16 Zfp787 Baiap2 Utf1 Ptpn18 Sgf29 Capn8 Slc35f6 Bace1 Dnajc2 Wbp1l Mb21d2 Birc5 Sema3d Gm17606 Mgat3 Rdh10
Deptor Tcf20 Brpf1 Epha1 Ppp1cc Rarres2 Pld4 Bckdha Sacs Nsmce3 Dpy19l2 Vax1 Vcp Zbtb40 Slfn5 Nexn Cenpt Slc25a3 Pik3r5 Actr5 Ift46 Dnajb6 Ung Fbn1 Rfx7
Amn1 Clcf1 Isy1 Scn8a Ggt5 Ube2g2 Dgke Poglut1 Piwil2 Tulp2 Mzt2 Mrps2 Zfp362 Nsa2 Ca8 Igkv2-137 Hsf2bp Erlec1 Hspa1a Fbxl5 Ugt1a9 Rptn Puf60 Vsx1 Cdadc1
Tspan9 Hebp1 6030469F06Rik Uqcr10 Ush1g Fancd2os Nuak2 Spata2l Nup160 Pdia5 Fzd9 Glul Scaf4 Ceacam10 Slc35e1 Fkbp6 Nicn1 Celsr3 Gnrh1 Or2z9 Ide Plcd1 Nipal1 Mmp9 Ces2c
Nat1 Sh3tc2 Arl5a Tmem175 Ppm1h Mrpl35 Mrps18b Plxna3 Sash1 3110082J24Rik Spaar Alcam Tcerg1l Ssr4 Zfas1 Gm5444 Slc17a3 Coro2b Efl1 Elof1 Tha1 B4gat1 Mrpl1 Mrpl22 Fkbp14
Cav3 Stt3b Apoa4 Lsm4 Hrct1 Kif3c Gdf15 Irf4 Idh3a Nek3 Blzf1 Spata4 Btc Zfp710 Smc4 Spg7 Cenpb Atp8a2 Mas1 Man2a2 Taar7a Abcg4 Zfp558 Cdk5r1 Mbd6
Akt1s1 Cdh12 Gm11034 Oip5 Tnni2 Ccp110 Rpl36a-ps1 Abhd17a Rapsn Zbtb33 Lrp10 Syne1 Tm6sf2 BC034090 Liph Mrps31 Ackr5 Myh4 Klhl15 Cpsf6 Prkar1b Sidt2 Grep1 Mrpl42 Pfkfb4
Septin1 Cldn15 Pbld2 6430548M08Rik Slc7a7 L3mbtl3 Psma4 Smarcc2 Cdca3 Cenatac Bbox1 Peg10 Trpm3 Rad51 Msl3 Vsir Tjap1 Sst Tra2b Lox Copz2 Pla2g4b Cep72 Gcdh Ubac1
Zfp111 Kcnj16 Ppp1cb Acvr2b Pdgfra Axin2 Mid1ip1 S100a8 Arf2 Krt9 Slc12a6 Lig4 Dhrs4 Qki Smyd4 Eif4g2 Dcaf6 Clec2i Meak7 Zfpm2 Bend5 Zfp474 Pnkp Tomm40 Ly6g6e
Cyb5r4 Rfx5 Ltn1 H1f10 Sema4b Phf12 Hoxd3 H2bc12 9930022D16Rik Cd200r1 Ptprs Tsks Lbhd2 Srbd1 Nkx6-3 Kcnmb3 Hcn2 Bola2 Sez6l Arfgef2 Rap2b Art3 A930004D18Rik Gstt4 Pias4
Pdcd1lg2 Rtn4 Atad3a Plcxd1 Myoz3 Gpha2 Tm2d2 Krt15 Mocs3 Clec2h Wnt16 Osm Qrich2 Wdfy2 Megf9 Eaf1 Sec23b St8sia1 Rwdd3 Xrcc5 Togaram2 Prss45 Fanci Trim13 Fadd
Pstk Gm9958 Pigb H2ac20 Tmem198 Kbtbd8 Ndufv2 Trim27 Zfp385a Esrp2 Dsn1 Psmd7 Foxf1 Knop1 Pdzd2 Ly6h Ambn Krtap9-5 Stk32a Cdhr5 Mvb12b Lysmd1 Arhgap32 Gm20604 Qrich1
Klk1b4 Tmem8b Inip Cox6a2 Oas1b Zfp846 Gmds Mmp19 Washc3 Hcn1 H2ac1 Zyg11b Ehd1 Elp6 Nanos1 Pot1a Abca15 AW146154 Srd5a3 Plekha8 Sh3glb2 H3-3a Myc Rnf10 Abi3
Ppp1r1b Agbl2 Pttg1ip2 Dnajc24 Cnot10 Stip1 Nptxr Tubb1 Trim16 Spint2 Ndfip2 4930555F03Rik Ugt1a5 Or2z2 Mmp7 Slc5a1 Cd79a Disc1 Tcl1b5 Kat6b Senp1 B4galnt2 Cdipt Gm3336 Sult1a1
Cspg4 Slc7a10 Acvr1b Grb14 Taf12 Cyb5a Etv5 Fance Cdk19 Lrrc66 Slc16a4 Bglap2 Ktn1 Elmo2 Rbm15b Asph Nat8f4 4930550C14Rik Itga8 Galntl5 Hmx2 Rala Retsat Lta Rbm24
Foxd2 Shoc2 Timm13 Mef2a Plcb3 Sumo3 Mmp10 Zfp1003 Pik3r1 Spcs3 Trmt1l Tldc2 Mmp8 Slc20a2 Kcnip4 Ddr2 Ada Zfp105 Clpx Cmc4 Rp9 Serpinb8 Spata19 Pear1 Ccdc169
Haao Tnni3 Pnlip Ap3s2 St13 Ly6d Rbmx2 Nsdhl Trim72 Dis3l2 Gtsf1l Stk35 Garin1b Cars1 Spink1 Cyld Garin1a Extl1 Slc1a4 Cryba1 Slc22a2 Slc25a39 Fer1l4 Pgm3 Slc25a11
Radx Il12rb1 Ascl5 Cyp2d11 Slc5a12 Aggf1 Drp2 Phgr1 Map3k5 F2rl2 Hdac4 Ppp1r14d Proc Gjb4 Nemp1 Sack1a Akr1cl Cc2d1a Oprm1 Naif1 Ereg Dsg3 Erp27 Tnnt3 Pkp2
Gm21958 Stat5a Slc66a1 Nags Slf2 Gm28845 Ash2l Caln1 Lrba Pals1 Zfp266 Aard Shank2 Wdr86 Clec4g Krt16 Ccdc89 Tektl1 Mcm8 Ocln Gjc1 Slitrk3 Harbi1 Uimc1 Lvrn
Psat1 Slc25a53 Dppa3 Ahdc1 Gas2l1 1500011B03Rik Arhgap42 Hapln2 Hdac10 Pdzrn4 Zbtb43 Foxk2 Hpcal1 Aadat Katnip Ajuba Reep1 Atf1 Col4a4 Nfya Nxn Igsf10 Srfbp1 Tmem141 Smok2a
Poc1b Samd14 Gpx3 Rexo1 Fmnl3 Ccdc22 Mga Oit3 Hoxc13 Map1a Pate4 Spaca4 Fbxo16 Cbarp Rho Rraga Gpatch2l Kdm3b Stt3a Slc16a8 Hs3st2 Pusl1 Rbm26 Smpd5 Them4
Tac2 Adgre5 Tafa5 Majin Ndufa8 Tmem42 Cpt2 Fabp9 Ubqlnl Ddit4 Mpzl1 Rtbdn Cadm1 Lrrc14b Slc9b1 Tent5b Gtf2e2 Eif4ebp1 Pigu Zfp455 Or8u8 Ufsp2 Mapk1 Anxa3 Slc8b1
Ptpra Arhgef6 Rnf216 Vipr2 Spic Scube3 Ints8 Ica1l Atp5mc3 Nkx3-1 Mrpl45 Npb Spon2 Npy Aanat Trappc2l Cdv3 Naip1 Aldh18a1 Zscan20 Plekho1 Dpyd Siah1a Tbr1 Pik3ca
Fam3b Muc5ac Cerkl Zfp697 Rpusd3 Htr1d Acyp2 Scart2 Slc25a12 S100g Lrrd1 Dnah1 Osbp Ttc22 A2ml1 Casq1 Spem1 Galnt3 Babam2 Ccdc83 Ppp1r27 Zdhhc13 Acsm5 Mlx Mettl6
Hemk2 Fbxo48 Loxhd1 Psd Srebf1 Flot1 Lyrm9 Pak4 Scp2 Cdkl5 Utp14a Atxn10 Dusp13 N4bp2 2310061I04Rik Prf1 Syndig1l Tmprss12 H2bc1 Ccdc69 Rab22a Lyz1 Supt7l Emsy Wdr76
Snrpb Septin8 Kbtbd2 Mis12 Slc22a3 Or4k2 Uap1 Adcy3 B3gnt9 Mpc2 Muc6 Zeb2 Morn2 Ensa Nudt17 Tmcc3 Soat2 Trpv2 Cxcl17 Slc27a3 Nfat5 Rpl7a Kctd1 Cfap20 Neurl1a
Des Dcp2 Creb3l3 Ppp1r14a Flvcr1 Ccin Pcsk7 Rdh14 Fras1 Cinp Tead2 Pcsk4 Hoxb13 Pde9a Sntg1 Prkra Ube2l6 Ccl27a Nme7 Pard3b Ppp1r14b Hoxa9 Cipc Rad18 Cln6
Dock8 Dis3l Icmt Or5b95 Mn1 Oas1f Pank1 Tbx3 Tmx3 Klrb1a Ttk Or9s18 Ttn Ccdc110 Mtnd2 Spats2l Eya3 Banp Ccl3 Mrgprg Hmgb2 B3galt1 Nudcd3 Uros Pyroxd2
Rabl2 Ntmt1 Zfp36 Polg2 Eya1 Traf3ip2 Eif3c Hbq1a Pla2g4c Gm20422 Snai3 Poln Rcbtb1 Or13p4 Myb Sema5b Arhgef7 Gba1 2200002D01Rik Akap1 Gm20431 Gmeb2 Mtcl2 Dusp26 Ttll9
Tas1r1 Naa38 Lamb2 Crebzf Aff4 Tecpr1 Gm11020 Taok1 Eif2b1 Adam10 Lypd11 Traf7 Fbxo6 Ctnna3 Elavl4 Otulin Gkap1 Atp5me Rpap1 Lclat1 Moxd1 Srek1ip1 Fam78a Atg9a Prl3c1
Itgb1bp2 Col8a2 Dut Mis18a Cwc15 C2cd3 Garre1 Tbc1d8 Fkbp15 Wdr33 Mpl Mcemp1 Phldb3 Dnah2 Prkn Sema6c Aqp5 Myl1 Acsl5 Clec1b Nkain1 Sub1 Csmd3 Lypla2 Slit1
Chp2 Pip5k1b Mob1b Pdp1 Rabgef1 Phf6 Spin2e Efr3a Tubg1 Zfp276 Txndc15 Scnn1a Xylt1 Snapin Atp8a1 Hs3st1 Rps15a Anapc7 Etnk1 Mras Gpr176 Med4 Pax5 Ralgapa1 Bin2
Pdlim5 Prkab1 Nr1h3 Ccdc116 Sh2d4b Sds Ptrh2 Kcnc4 Ephb4 Nr2f6 Josd2 Hsp90b1 Prame62 Dok1 Spata16 Myh7 Fndc10 Fmo2 Col5a1 Pak3 Il15 Wdr31 Vav2 Papola Zfp963
Orc2 1700113H08Rik Alkbh2 Ankrd28 Cdx2 Bin3 Gm10153 Vmn1r223 Mrpl40 Galnt5 Enox2 Safb Sesn1 C2cd4c Gstt1 Zbtb38 Kcng1 Lgals1 Dpp10 Cyp4f17 Nufip2 Ndor1 Prr23a3 Blk Prss12
Gm28038 L1td1 Tacr3 Rbbp6 Gpr155 Gm11175 Or6c205 Ephb3 Sp6 Med16 Tpm4 Fzd6 Efna4 Pim2 Slc8a2 Gadd45a Synrg Zfp119b Ltb4r1 Mettl28 Ptp4a1 Rnf187 Fam185a Esyt1 H2bc21
Terb1 Nol7 Spata31f3 Tmem70 Igfn1 Pmm1 Zfp7 L3mbtl2 Bcl11b Uckl1 Arhgef16 Tbc1d2 Polr2g Mllt6 Pdik1l Gpatch2 Pla2g3 Ctsll3 Commd1 Rpl6 Lamtor5 Cenpe Klf11 Stpg1 Mars1
Anxa11 Megf10 Bub3 Pmch Rbm12 Mitf Steap1 Ccdc51 Irf8 Gtf3c6 Ctnnbl1 Cyp4f16 Abca3 Tpp1 Csrnp2 Hpn Cpne5 Ift80 Zfp936 Tktl2 Msh4 Plekha1 Siglece Khdrbs2 Nat8
Vamp1 Zfp600 Ppm1a Vamp3 Tmem263 Fbxl19 Atp7b Lsr Rragc Slc5a6 Tbc1d10a Ccdc85c Oga Fam107b Utp4 Tmprss11g Cebpb F930017D23Rik Gprin2 Zfp318 Rgs7 Tbx10 Pcdh18 Mapda Osbpl6
Rhbdl1 Wbp2 Albfm1 Spata3 Fan1 Cox17 Tnfaip2 Ppt1 Baalc Trmt2b Cnpy2 Cisd1 Glg1 Vps4a Gbx1 Crybg3 Cdk10 Smim23 Mmp20 Zfp953 Chkb Pspc1 Bcl2l15 Maged2 Myl3
Aars2 Hint1 Cnbd1 F8 Sdhaf1 Camk4 Ccnjl Dcaf11 Son Pip5k1c Larp1 Senp3 Nrip1 Tbc1d10c Rnf138 Dhfr Ighmbp2 Pdss2 Frs2 Rwdd2b Hemk1 Dnm2 Pop4 Cep70 Rtn4rl1
Wdr59 Cdc42ep5 Tfcp2l1 Msl2 Apeh Rictor Itk Map4 Dennd11 Dennd2c Shtn1 Gcc2 Akp3 Enpp5 Gpat4 Cttn Igf2 Slc16a13 Stmn2 Sdf2 Ddx10 Rhd Gns Mdp1 Wdtc1
Gm26920 Lrriq1 Cenpa Serpinf2 Bax Obox3 Jade3 Iqub Arl5b Scgb1b30 Ct45a Mcm4 Msmb Zc3h4 Akain1 Arl13b Kcnh2 Ppp4r3a Dcc Bnipl Tnfrsf12a Acsm1 Dynlt2b Pafah1b3 Ubr1
Plat Vps26a Postn Hist1h2ap Cenpw Or8k30 Tbc1d19 Klhl23 Mbd3 Commd4 Ano9 Sepsecs Zdhhc6 Pnliprp1 Dpep2 Bet1 Jak2 Daxx Smbd1 Gpr160 Rnf114 Ptp4a2 Sdhaf4 Nvl Gpr88
Bcat1 Setd7 Ahsg Robo4 Or2t29 Ugt1a10 Rgr Dlgap2 Gng5 Adarb1 Pcdh17 3830408C21Rik Hepacam2 Ubqln4 Dbh 4833439L19Rik Adgrl2 Bcat2 Ciart Pir Slc7a5 Ndufa12 Limk1 Il6 Nrl
Lrrc40 Rnf20 Vars1 Septin14 Noto Tmem108 Accs Slc25a30 Gata2 Rdh12 Adgra2 Crk Arsk Cpne2 Gm8113 Ddx47 Tjp2 Gpr75 Ulbp3 Garem1 Chrac1 Rgs4 Hirip3 Rad54l2 Slfnl1
Uck2 Bcl2l14 Spaca9 Xpnpep2 Zmym3 Plxdc1 Det1 Ankfy1 Prkx Sh3bp1 Scoc Cfap46 Isl2 Armcx3 Ppic Dmac1 Phgdh Rnf26rt Upb1 Rbbp5 Gm43517 Tle5 Zbp1 Msmp Lrrc41
Mpp2 Krt34 Isg20l2 Pdlim4 Gnpda2 Rabac1 B4galt1 Amotl1 Cacnb2 Uqcc1 Hyal1 Thra Brap Celsr1 Pip4k2c Deup1 Ccne2 Psph Hr Musk Lrrc55 Nutf2 Zfp286 Nsd2 Trib2
Tdrd1 Grin2a Wfdc21 Col6a6 Col6a2 Cabin1 Plaur Fhip2b Angel1 Cygb Lactb Trbj2-7 Hmox1 Nek10 Uaca Krtap15-1 Tsku Itgb1 Prss8 Ap1s1 Cntd1 Fdxr Efcab15 Swap70 Vcpip1
Kif19b Abcc1 Zbtb10 Vpreb3 Adsl Tmprss11e Phb2 Atp8b4 Grtp1 Insm1 Cntn5 Gria2 Sla Alad Mex3b Calhm3 Efnb3 Ccdc34 Gde1 Akap10 Slc39a13 Plekhg4 Tpr Ugt1a8 Mrtfb
Chrd Camk2g Gpkow Zc3h18 Sav1 Catip B230217C12Rik Shmt1 Uck1 Aoc1l1 Rab7b Rax Kdm5b Zfp534 Cpsf3 Hectd2 Ubl5 Plcd4 Cysltr2 Spata1 Srpk1 Taok3 Slc29a3 Lcat Gpx8
Gm973 Ncan Tmtc1 Suclg2 Tm9sf2 Pdf Ywhab Ugt8a Washc2 Npr2 Gapvd1 Ccnq Notum Polr1g Casp9 Rhbdd1 Flrt3 Senp7 Atp5mc1 Dimt1 Prss52 Usp16 Lrtm2 Leprotl1 Gm21981
Ephx2 Zmynd8 Gpx2 Pramel30 Pwwp3b Zfp949 Lpin2 Steap2 Kcnk13 Yipf5 Glb1l3 Adm2 Dchs1 Col24a1 Htatsf1 Ncaph Zfp109 Etv1 Mmut Crb2 Oxsr1 Cela2a Lrit3 Tpd52 Zrsr2
Noct Rnf151 Ctu1 Lin28a Cibar1 Ccdc88b Tram2 Ino80b Polh Tnfaip8l3 Mtss1 Rps6kb1 Bbx Ift70b Sbds Ezhip Mtco2 Cryl1 Dnal1 Polg Dnajc14 Cdkl4 Galnt6 Tbc1d2b Cklf
Scamp4 Styx Tnfrsf11b Tmem86b Zfp385b Plekhg5 Gm14190 Adora2a Copb2 Nrdc Cln8 Eci3 Spin2c 4933427I04Rik Carmil2 Nudcd2 Vps37d Naa60 Wdr53 Rcan2 Slc39a1 Glod4 Zdhhc9 Rwdd2a Smc3
Gnaq Ndufs2 Ampd2 Or4c58 Krtap10-27 Flt1 Dennd1c Sgk3 Aoc2 Mphosph6 Cfap299 Cdh13 Runx2 Spata25 Tmx2 Exoc1l Wdr44 Brinp1 Odaph Ttyh2 Rassf3 Wdr11 Tdrd6 Ccdc62 Rps6kl1
Cd24a Cep85 Pcdhga11 Gm10190 Irf2bpl Wdcp Nhlh1 Zfp952 Rsbn1l Krtap12-20 Apex2 Wdsub1 Ctcfl Adamts8 Slc25a45 Sbp Xylb Dok7 Srp9 Mrps35 Rufy1 Kat5 Tomm5 Iqcm Pdzd11
Zfp646 Lingo1 Arl6ip5 Tmem156 Pdzk1 Drc7 Lrrc8e Acot9 Hvcn1 Krtap11-1 Mapt Cryba4 Psmd1 Dync2h1 Adpgk Slc25a5 Fbxl18 Fga Sp140l2 Pigc Zcchc7 Rab11fip2 Gm12353 Clns1a Sapcd1
Otog Ptpn5 Nckap5 Srrm2 Fat2 Epb42 Uba1y Tmod3 Sra1 Lrp1 Or13j1 Dpp8 Or6x1 Mbp Cfap300 Nts Mlec Zfp618 Ylpm1 Odc1 Scn2a Atxn1 Nif3l1 Vamp8 Ston1
Osgin2 Rab30 Perp Oxa1l Saal1 Api5 Matn2 Ly6i Kyat3 Mpst Dock4 Gm17581 Haus2 Phkg1 Ube3d Zfp868 App Gabarap Gprasp1 Phka1 Cdc20 Elf4 Ido1 Lcn12 Lrp2
Smad7 Pfdn5 Plppr4 Gipc2 Gm7361 Slc34a2 Fos Mc5r Rpia Rtf1 Atp1b3 Smim13 Nkx2-5 Ccdc192 Gdap1l1 Acsf2 Mrpl32 Nipa1 Klk1b5 Ubn1 Igfbp6 Pabpn1 Zup1 Nmi 2310022A10Rik
Egr4 Aqp2 Ptprf Cpt1b Psen1 1110004F10Rik Lrsam1 Zbtb24 Neil1 Them6 Gpd1l Ankib1 Ryk Cenph Psd3 Ryr2 Id1 Zfp277 5730596B20Rik Hipk2 Zfp827 Actl10 Myo1c Slc47a2 Cryga
Thrap3 Pik3r2 Slc7a14 Arhgef17 Srgap1 Fndc8 Dcun1d4 Mettl13 Rpl17 Dux Sbk2 Aldoart2 Fam117a Nit1 Fscn2 Esrrg Lrp8 Zfp408 Col1a2 Usp15 Nrap Btbd18 Gas1 Tmprss9 Depdc5
S100a11 Wfdc9 Opcml Zfp704 Fam180a Eif4enif1 4930544L04Rik Pmis2 Josd1 Sars2 Pet100 Mrps21 Ckmt2 Rassf4 Cast Tspan14 Zdhhc11 Lrit1 Pyroxd1 Rps27a Zbtb34 Taar7f Emilin1 Acad11 Btaf1
Gatad1 Adra1b Krtap22-2 Asf1a Eeig2 Tff2 Txlna Enah Aldh9a1 Ltbp4 Kidins220 Csde1 Irak3 Lyar Adcyap1r1 Paqr8 Vcl Snx21 Csf2rb2 Cxcl14 Zfp595 Vmn2r74 Pgls Sgpp1 Cyp4x1
Insyn2b Rcsd1 Zswim4 Rmi1 Dnajb13 Rilpl2 Or5bh3 Zbtb7a Eml1 Spdye4c Acvr1 Mesp1 Scand1 Aasdhppt Safb2 Sstr4 Zfp821 Smchd1 Utp3 Slc25a20 Smox Vmn2r86 Zbtb42 Myod1 Capza1
Dph5 Tdrd5 Gyg1 Qdpr Hoxb6 Mettl26 Cdc123 Ncf1 Gtpbp4 Cenps Msx2 Gm10715 Drd4 Map2k1 Daglb Sord Slc6a13 Hoxc4 Tmem267 Phf11 Mapk13 Iffo2 Pck2 Tpm2 Ppp1r26
Fam114a2 Kcnj1 Mtrf1l Dcdc2c Pigm Atp13a2 Kctd10 Arhgap36 Tmem184a Hsp90aa1 Nasp Pias1 Aspg Slc27a2 Csn1s2b Ccbe1 Klk11 Sec31b Xk Gm826 Ube2f Cyp19a1 Misfa Vamp9 Dsg1c
Dpf2 Stx1a Pla2g15 Rpl39 Ctsk Ccdc82 Xndc1 Gclc A630001G21Rik Lrrc78 Zfp110 Usp46 Wdr5 Mogat1 Crbn Sh3glb1 Cdrt4 Emd Krt32 Tmem86a Cd27 Fcmr Zdhhc15 Ace3 Sprr2b
Lrrc3c Elk1 Slc2a13 Zfp354c Scgn Ado Bag2 Prtn3 Gba2 Jak3 Abca6 Hmces Ttyh3 Foxa3 Chrna7 Cacna1h Fip1l1 Smarcad1 Zic4 Chic2 Ccdc125 Ltbp1 Mettl15 Smoc2 Depdc1a
Gpr137c Ighv5-4 Cpne7 Tmem14a Dgkk Pkd1l2 Zfp428 Btbd1 Gm9936 Gatc Ces3a Ly6m Phactr1 Pid1 Ash1l Col15a1 Mipep Tnks2 Commd7 Nrtn Itga10 Nmnat3 Tmem119 Ano5 Gabpb2
Armh3 Upk2 Bop1 Chd9 Zbtb1 Rfesd Ccdc92 Hand1 Atad5 Wdr91 Tmem179b Tuft1 Ppl Relch Nsl1 Dpysl2 Zfx Gspt2 Gemin6 Bche Lama3 Triobp Dntt Bcar3 Gdap2
Igfl3 Fbxl15 Armh2 Krt35 Cops7a Camk1d Erlin1 Nup188 BC048507 Mrpl46 Zfp9 Serhl Uqcr11 Or2w2 Zfp78 Mrpl12 Got1 Ppp1r35 St3gal2 Zfp367 Srxn1 Mcoln3 Scamp1 Clxn Tra2a
Shroom1 Dpy19l3 Ccnl1 Btbd7 Lyzl4 Tmem63c Gm10775 Creb3l1 H2bc4 Ndufv1 Dgki Gm4791 Spire1 Slc34a3 Fam149b Gin1 C130032M10Rik Mospd3 Coq5 Nckipsd Cbfb Zfp950 Chordc1 Dnajc15 Dyrk1a
Eepd1 Fgf22 Fryl Rab8a Galp Rbsn Fkrp Ankrd54 Gm21915 BC051019 Cstf3 Anp32a Zcchc17 Kcnu1 Ppp1r13b Dvl1 Hnf1b Polr1h Ndufs8 Gm28230 Dcaf5 Tubb6 Zgpat Edn3 Mrpl53
Hsd17b12 Or8b8 Matcap1 Hes3 Tmem218 Cd55 Txnip Ganab Daam2 Ucma Aldh3a1 Nkain3 Nme9 Aldh1a2 Map6d1 Gpc5 Dnaja1 Lacc1 Gabarapl2 Tada2a Zfp750 Cadps2 Mical3 Mylip Tmprss7
Zfp180 Als2 Ncam2 Cs Col17a1 D430019H16Rik Rnd3 Etv4 Mfap3l Bend3 Mylk Nf2 Ndufb11 Kin Bcl2 Elf5 Maneal Phykpl Pex13 Scx Shc4 Zfp157 Zbed3 Fastkd2 Lnpep
Negr1 Zranb1 Polr1c Bmf Or2h2b Grm3 Ncf2 Gnl2 Aldh1b1 Wdr48 Trim46 Tbl1xr1 Grik1 Cebpz Asap1 Cdh10 Myl6b Eif2s3x Cldnd2 Tmem158 Cyp27a1 Adad1 Syt14 Arpc5 Ttc28
Aifm1 Bcl2a1a Cox8c Ammecr1l Cds1 Ripor3 Irx5 Gjd3 Dcst1 Far2 Tnfaip1 Slc12a8 Rtn3 Gpr139 Col9a3 Ric1 Mtmr1 Gpsm1 Caly Rslcan18 Kcnk2 Sh3gl3 Txnl4b Bpi Sec61g
Scube1 Cab39l Zbtb18 Msh2 Zcchc13 Rnf2 Impact Dhx8 Bhlha15 Fam124b Rab33b Zfp871 Hmgcs2 Tnf 4930518I15Rik Cox5b-ps Apoo Gart Usp6nl Wdfy4 Vezt Kctd11 Ect2l Tst Prss27
Nudt16 Atp10a Gpn3 Rab23 Rhcg Tctn3 Ceacam19 Gm10309 Ubxn4 Rabggtb Nlrx1 Sp2 Tmem145 Champ1 Mvp Ckap2l Neurl1b Arrb2 Pag1 Osr2 Acte1 Acr Sgsm2 Ppp2r3c Nkd2
Gstm5 Pamr1 Slc12a2 Cldn6 Mrps6 Hspb1 Psd2 Gpr137 Sfxn4 Pxdc1 Ildr2 Ubp1 Timm9 Tsg101 Brf2 Cyp11a1 Vmn1r32 Dnajc10 Smn1 Cnot7 Eng Cobl Fmo4 Kmt2b Gprc5b
Foxa1 Kif13b Zfp940 Zfp609 Hras Stk32c Lrp12 Gm14325 Chpf Ppip5k1 Anxa1 Clcn4 Dcdc2b Prss42 Gab1 Krt90 Morc2b Megf6 Tas2r103 Myo1e Sirt4 Cacna2d2 Mtnr1a Thoc7 Fgf12
Myh11 Pfn1 Cacna2d1 Notch4 Tnfrsf18 Ndc80 Irf9 Ces4a Bcl2l10 Gm42791 Cfap184 Ids Or4a78 4930516K23Rik Prkcsh Uap1l1 Traf1 Rbm5 Hapln4 Hexa Ndufa2 Myo7a Ostf1 Rdh16 Ube3b
Acp6 Supt5 Stx3 Aftph A830005F24Rik Zfp976 Eps8l3 Spast Riox2 Nars2 Sgo2 Rmdn1 Fgf4 Zfp81 Map3k15 Apba1 Stk17b Uvrag Gm20458 Phf2 Atxn7l3 Cog2 Aif1l Gpr3 Lias
Arf4 1700010B08Rik Gypc Kcnf1 Nelfcd Rimkla Ydjc Gas2l2 Trim63 Pkia Prelid3b Myo18a Gpr157 Dnlz Slc35e4 Atp2b2 Peak1 Asb13 Cd19 Rnf220 Pigh Cavin4 Zkscan2 Ufl1 Krtap19-4
Kctd6 Zscan21 Zfp599 Arpc2 Socs1 Maml3 Lysmd4 H2-T24 Rrp9 Pate1 Khdrbs3 Gls Abi1 Lcorl Prss23 Prrt3 Oas2 Kansl1 Zc3h3 Lhx6 Tmem25 Nfkbie Dbndd2 Tmsb10 Hsd17b8
Ripk2 Ms4a3 Brca1 Irf1 Igkj4 Bloc1s5 Nlrp14 D16Ertd472e Gm12728 Spidr Snd1 Lrrcc1 Sparc Fbxo25 Hnrnpll Pfdn1 Ruvbl2 Diras1 Ptgfr Scap BC049762 Rsad2 Or1ab2 Hoxc10 Xlr3b
Th Cdc14b Maged1 Ttll4 Prmt5 Lrrn4 Prr3 Acly Pcp4 Tmem169 Casz1 Cfap74 Map3k20 Ubr7 Ddx19b Tyw5 Adam18 Rasef Ttc17 Irs1 Adgra3 Slc30a8 Tekt1 Ginm1 Nr4a1
Ncdn Erap1 Zc3h14 Gpr158 Wipf1 Nbeal2 Nr1h4 Got2 Mycbp Ppp1r8 Inpp5d Or51aa2 Cntnap1 Smarcd3 Pgam2 Gm10300 Dph2 Acp1 Cfap36 Anxa5 Steap3 Ypel3 Crebrf Spring1 Kcnj8
Slc6a1 Samm50 Map3k6 Ptdss1 Zfyve19 Shisal2b Ebf3 Pias2 Get4 Glyctk Ttr Trmt1 Orc4 Tmem41b Zfp882 Gid8 Pknox1 Jam3 Gpam 4930432M17Rik Gm3164 Epm2aip1 Defb28 Ftsj3 1700003F12Rik
Rbm6 Gm9611 Vps54 Disp3 Bdp1 N4bp3 Coa8 Ppp1r37 Cfhr4 4921504E06Rik Prr23a1 Gem Tjp1 Sdhd Crkl Coq2 Ascl1 Fcrl6 Cthrc1 Serpinf1 Smyd3 Glis1 Pla2g2c Plscr2 Prpf40a
Pik3c3 Tep1 Aopep Ca14 Nudt7 Wee2 Sfpq Ago1 Topors Celf6 Ak9 Ccdc149 Ssh2 Tmem239 Gabrd Usp30 Gm10203 Prr14 Faim2 Tgm1 Ndufb11b Tcf12 Mospd2 Trmt10a Mfge8
Aox4 Chmp5 Fgf3 Dusp23 Med25 Lhfpl7 Fndc3c1 Slc25a29 Ccdc141 D2hgdh Psma3 Mrpl52 Gm11149 Sohlh1 Gphr Nipsnap1 Ecscr Ankrd34b Riok3 Gm13539 Jmjd1c Pagr1b Ctdspl2 Rnf181 Msh5
Adss1 Armc1 Gm4491 Btf3l4 Mtpap Gpr37l1 Mtnr1b Tmem247 Echs1 Rab9 Sparcl1 Pnma8b Elf3 Prdm9 Kcnn4 Pafah2 Wdr77 Neurod2 Sdc2 Etl4 Apol8 Rpap2 Atp6v1e1 Mtrf1 Nostrin
Sdcbp2 Prrt4 Slc22a30 Rnh1 Gm13547 Arhgef39 Pax9 BC030500 Ptk2 Cers2 Abcb4 Stab1 Bdnf Tent2 Maf1 Utp14b Kirrel1 Pcdhga4 Mrpl20 Cacna1a Tril Tom1 Ranbp17 Dlg5 Klhdc7a
Kdf1 Agpat3 Rhoq Lrif1 Frg1 Dct Ticam1 Arb2a Xrcc3 Il4i1 Rbm4b Or12j3 Trip11 Irag2 Sun3 Tceal1 Chmp3 Farsb Galntl6 C1qtnf5 Stx16 Mtif2 Dbpht2 Snap47 Prr36
Elovl4 Rims4 Strn3 Utp18 Tle7 Hoxb3 Kdm1a Nacad Mocs1 Snrnp35 Elmod2 Spats1 Cldn14 Arid3c Ttll1 Wdpcp Disp2 Efna2 Zfp971 Dgkb Syt5 Lmntd2 Eapp Yipf4 Pin1
Aspm Cks2 Ldb2 Nell2 Tnfsfm13 Eif2b4 Gramd1a Ganc Lrmda Pabpc6 Dok6 Gm38392 Stoml1 Clasrp Apba2 Fndc1 Trpm8 Pnma5 Tradd Tfb1m Rbck1 Zfp980 Tmprss11c Eef2 Myzap
Bcap31 Fn3k H2bc7 Sf3b1 Rab25 Pdk1 Rpl15 Capn12 Abcd3 Septin12 Tiam2 Or52n4 Ube2z Yae1d1 Dop1a Myocos Pfn4 Prl6a1 Tmem91 Gng10 Rhoa Acss2 Larp4 Cep89 Gmps
Ddc Cd8a Lyg2 Glrx5 Spsb3 Vwc2 Hrc Zbtb8b Snx11 Tubb2b Acbd6 Rnasek Serinc3 Tgds Gm19426 Wnt3a Tpx2 Amotl2 Slc60a2c Tmem198b Gnmt Dhps Ptprk Gm5460 Dpm1
Tsr1 Reep6 Hsd17b4 Cox15 Zfp990 Psmb1 Gys1 Ldlrad2 Copg1 Psma2 Ptpn7 Shprh Tamalin Zfp174 Enc1 Nipbl Pitx1 Mta2 Cmtm4 Tnp1 Eif1ad7 Zc3h6 Rwdd4a Cdin1 Itga3
Rspo2 Il21r Plpp3 Fam171a1 Cmbl Fastkd5 Rrp12 Myf6 Rcor2 Cfap263 Xkr5 Areg Mrpl50 Tmem233 Zfp235 Epc1 Haus7 Eps15 Mmp23 Tspan15 Gm14412 Dbf4 Man1b1 Col23a1 Lsamp
Cbln2 Nktr Tmsb15b1 Esp8 Fam110c Lrrtm1 Klhl14 Ccdc163 Igkv1-132 Txndc17 Lrrc23 Lag3 Mefv Rbm18 Egr3 H2ac7 Irx4 Gdf11 Pknox2 Mcoln2 Bicdl2 Clec3a Pde1a Gpr45 Aktip
Aqp12 Glipr1 Gm2237 Map3k3 Gdf2 Gas6 Vps18 Serpinb6a C1qc Mysm1 Vit Lrrc71 Srpk3 Adamtsl1 Myo5a Mdga1 Shbg Ly6e Mims1 Mrgprf Tom1l1 Zfp263 Sh3rf3 Nup85 Kdm4c
Il31 Acta2 Ccl6 Polr3g Hyal2 Abcb10 Ifna13 Eef1akmt4 Kdsr Nid2 Vldlr Mien1 Ang2 Phc3 Sbk1 Gm20503 Aunip Myh2 Tmigd1 Mpp1 Csn3 Reck Fam20c Klhdc3 Pidd1
Manea Garin3 Slamf8 Timm29 Hs1bp3 Bcas3 Idh3g Gjb3 B2m Iqsec2 Ermardl1 Txnl4a Trappc13 Actr1a Lgi2 Ccpg1 Rassf6 Mroh1 Tbc1d23 Gm43738 Osbpl3 Or6d12 P4htm A630010A05Rik Atp11b
Slc6a15 Ist1 Spink10 Btrc Reps1 Tsen15 Dhx58 Gm43518 Ints5 Dnajc4 Tpk1 Msl3l2 Chd8 Eps15l1 Treml4 Serpina3g Fam178b Elp2 Pum3 Zfp672 Zfp606 Reps2 Pdzph1 Slc18a2 Ifnb1
Mapk9 Mxd3 Ppp1r14bl Mageb16 Esyt2 Rnf182 Cep44 Thumpd1 Nle1 Gprc6a Mettl2 Gm3604 Rab11fip4 Prnp Ankub1 Itih4 Ebag9 Irf3 Stk24 Prr16 Syncrip Gm9996 Gm9817 Atp6v1a Foxk1
Dmrta1 Tex55 Scd1 Mcm6 Ca7 Tnfrsf1a Dsg2 Unc45a Eif3j2 Rsph3b Cyp2d9 Psmg3 Cib2 Cavin3 Stc1 Zbtb44 Trav8n-2 Scn10a Ttc27 Acacb Mpp3 Cbr4 Or2t47 Fam131a Slc24a4
Coq7 Nudt22 Nudt8 Calhm2 Timm10b Gng13 Mapkapk3 Hsd17b1 Rnf113a1 Psmb4 Tpgs1 Cdc42bpb Abraxas1 H1f1 Nxph4 Psenen Zdhhc3 Zbtb21 Sfi1 C1galt1c1 Hamp Cimap1d Sidt1 Aknad1 Tspan6
Urm1 Gm2974 Col11a1 Or4c99 Gdpd3 Drap1 Tmem81 Cyb5d2 Efna5 Fbxl9 Plcg2 Lhx2 Uspl1 Slc60a1 Nme1 Cd68 Cpsf4 Gm9903 Trex2 Pik3cg Chfr Agxt2 Cebpzos Mob3a Ece1
Slc7a1 Actn2 Btg1 H1f3 Pafah1b1 Homer2 Zkscan8 Bckdk Tsc22d3 Samd7 Utp20 4930556J24Rik Ntf3 Cacul1 Klf8 Cdan1 Ubxn2a Ppp1r3d Znhit3 Foxh1 Abcb9 Mad2l1bp Ccdc18 Zbtb49 Apela
Csgalnact2 Wdr81 Fam161b Vps36 Npy4r Specc1l Dnmt3b Cyp2c23 Klhdc9 Flcn Aak1 Tbc1d7 Nans Tyw3 Mrps33 Tvp23a Rbms3 Mtmr7 Pnkd Pou5f2 Tmem65 Phf20 Chmp6 Cdr2l Itgb1bp1
Slc39a14 Dock6 Hycc2 Alox12 Cybrd1 Pcdha4b Tbc1d16 Prrx2 Trpv4 Borcs7 Cdh20 Use1 Trappc3 Prex2 Topbp1 Cln3 Slc25a36 Prr7 Lekr1 Tdrp Tnfsf13 Rsrp1 Ppil1 Sun1 Wnk4
Bphl
